InterPro Predicted Protein Domain Annotations
Organism: Homo sapiens
Source: Harmonizome
Protein domains predicted for gene products based on sequence similarity to known domain signatures

Domain of unknown function DUF4614: C19orf44
Calcium-transporting ATPase type 2C member 1: ATP2C1
Protein arginine N-methyltransferase PRMT5: PRMT5
Hydroxymethylglutaryl-CoA reductase, class I/II, substrate-binding domain: HMGCR
Glycine cleavage system P-protein, N-terminal: GLDC
WASH complex, subunit strumpellin: WASHC5
Fer-1-like protein 5: FER1L5
Domain of unknown function DUF4482: KIAA0408, MTCL1, MTCL2
A-kinase anchor 110kDa, C-terminal: AKAP3, AKAP4, SPHKAP
FCP1-like phosphatase, C-terminal: CTDP1
Sulphate adenylyltransferase catalytic domain: PAPSS1, PAPSS2
BMP-2-inducible protein kinase, C-terminal: BMP2K
Dynein assembly factor 1, axonemal: DNAAF1
Nuclear-interacting partner of ALK/Rsm1-like: ZC3HC1
Ameloblastin precursor: AMBN
tRNA-splicing endonuclease, subunit Sen54: TSEN54
Nuclear hormone receptor family 5: NR5A1, NR5A2
CHD, N-terminal: CHD3, CHD4, CHD5
Carbonic anhydrase-related protein, CA8: CA8
Neuroendocrine 7B2 precursor: SCG5
Nmi/IFP 35 domain: IFI35, NMI
Cyclophilin-type peptidyl-prolyl cis-trans isomerase E: PPIE
Uncharacterised protein family UPF0686: CFAP68
ROK family: GNE
Erythropoietin/thrombopoeitin, conserved site: EPO, THPO
Tafazzin: TAFAZZIN
Insulin-like growth factor binding protein 5: IGFBP5
Macrophage colony stimulating factor-1: CSF1
Solute carrier family 35 member F3/F4: SLC35F3, SLC35F4
Transient receptor potential cation channel subfamily M member 3: TRPM3
